tRNA-type intron splice site recognition and cleavage
Drosophila melanogaster, Gene Ontology annotations

RNA processing that begins when the tertiary structure of a tRNA type intron is recognized, and ends when the endonucleolytic cleavage of the RNA at both the 5' and 3' splice sites occurs.

Identifier: GO:0000379
Parent terms: is a RNA processing; part of tRNA splicing, via endonucleolytic cleavage and ligation
Aspect: biological process
Evidence codes: IBA biological aspect of ancestor; IEA electronic annotation

Genes annotated directly (3):
- Tsen2 (tRNA splicing endonuclease subunit 2): involved in, IBA
- Tsen34 (tRNA splicing endonuclease subunit 34): involved in, IEA; IBA
- Tsen54 (tRNA splicing endonuclease subunit 54): involved in, IBA
